ZNF3 (zinc finger protein 3) (part 1 of 2)
Homo sapiens, TFLink, small- and large-scale evidence

Targets (3820):
LPIN1, COX20, TET1, AK2, DENND1C, KIF23, ZBTB37, USP38, BRIP1, KCNG1, OSMR, EIF3M, PMS2, SWI5, LACTB2, RO60, FANCI, JMJD1C, UNC13A, SELENOH, MRPL32, RAD9B, ABCC4, TBC1D2, VPS33A,
BACH1, CCNL1, DTL, GRN, BDP1, ZBED5, EPS8, GREB1, ZNF891, NIPSNAP2, VSIG10, FZD4, RBM25, ELOVL2, NR1H4, MPLKIP, HSPH1, ZNF816, CLUL1, HYCC1, SLC2A12, TTLL9, NIFK, FBXW7, POLR2D,
DAB2IP, PLAUR, GPR6, CCDC12, BAZ1A, ARHGEF1, PTGR2, AKR1A1, PTP4A1, SLC29A2, POLQ, PUS10, RPL41, TCAIM, SNRPE, MTREX, LRRC8D, ALKBH5, CYB561D2, TRMU, CLN5, GLIS2, RSPH3, RPP14, POLR3F,
AIG1, PSAT1, PRR13, IDE, SWSAP1, SRCIN1, KAT8, NFXL1, RNF11, SNAP29, TM2D3, TENT5B, ECHDC1, TAX1BP3, MRPS14, PPP3CC, EWSR1, CCAR1, EIF3F, ZNF225, NT5DC4, METTL15, HK1, COA1, PIP4K2B,
SLC16A5, PCED1A, TMEM101, TEFM, CALM1, TNPO1, STEAP3, PRR12, CLIP1, TMEM51, SELENBP1, VRK2, ZNF740, ESCO2, NSMAF, CAPG, ATXN1L, UBQLN1, SMAD4, RAB3IL1, REEP3, PSMD14, GPI, SHOC2, EIF5A2,
ITPKC, PLXNB1, PSMD6, POLR1G, PSMA5, RBM15, OSBPL7, SMIM19, SENP5, GNPNAT1, DDX56, METTL3, IKZF3, HDAC4, PTBP3, ODC1, MIDEAS, OAZ1, YDJC, TMBIM1, RPL19, AKAP1, REV3L, TWF2, SRRM2,
NDUFA13, PRELID2, PCK2, KIF2A, C17orf75, PCBP4, ZNF564, WWOX, DHRS4, MUC1, SLC49A4, MIB1, CLIC1, ARMC8, TXNIP, MAPK11, ZFYVE16, AFG2B, CNP, CHD1L, HSPB1, KLHL9, NLRX1, COQ9, DDX50,
NDRG1, WEE1, LANCL2, RPRD1A, EMD, NR3C1, MTSS2, HES1, ZNF398, DR1, IMMT, CTSW, RAD51C, FOXRED2, FAM184A, FOXP1, NABP1, EMC7, ACOX2, ABHD17B, SIGIRR, PROSER1, LSS, MASP2, DYNLL1,
VKORC1, QSOX1, DUSP28, CRTC1, PRKCH, MOB1B, CHCHD10, TMUB2, FAAP20, AANAT, IRS1, MOGS, GLOD4, DOCK5, SNX11, NAGS, AP1AR, COMT, NECAB3, ZC2HC1A, PCGF2, TOB2, CIB4, ZNF580, UBN1,
CEP70, MYBPC2, NAV1, TAOK3, ZNF784, PRR29, MGRN1, HNRNPLL, VARS1, IL5, UGGT1, SACK1G, NUP54, ATG12, FANCC, STAT6, CRTC3, TBC1D24, KMT2C, MRPL30, ADAMTS13, ZSWIM4, UBE2F-SCLY, FABP1, RPL37,
THUMPD2, AUNIP, KMT5A, GGCX, PDE4C, CCDC107, CUL4A, ACY1, ARMC12, FARS2, RANBP1, GRWD1, PHKB, DDX39A, ELANE, ECHDC3, RSPRY1, FSIP1, C1orf232, CAMK2D, SIRT5, EIF4G1, EZR, PTPN3, SLC25A10,
FCRLB, LOC645967, PLPP2, ATP5F1E, ZNF181, C1orf105, MFSD11, TSACC, TBX18, HSPE1, EGFL7, MTMR4, TBL1X, MGAT3, FAM53C, PCNP, LLPH, DLX2, ARAP3, RBFA, PPP1R26, AJM1, TOR1AIP1, HECTD4, NEU3,
MSRB1, CNGA1, KRT8, HMGXB4, PEDS1-UBE2V1, SHARPIN, GPX4, HDAC2, IDH1, HERC3, CAP1, CGRRF1, IBTK, USHBP1, RAB4B, NSD3, PXT1, IGHA2, EED, CBX8, BTG2, FBXL8, UGDH, EEA1, ZNF10,
ZNF561, UIMC1, C8orf88, NDUFV1, TRIM35, REXO5, PFDN4, SLC38A2, SLC8B1, SHANK2, SPTBN1, RHBDF1, PPP1R2, INTS12, GABPB1, SEMA4B, MDC1, PRORP, VIRMA, ESCO1, PAFAH1B1, RFWD3, IL18R1, TOE1, SLC5A3,
DPH5, FIP1L1, SOCS2, DDX54, MRPS28, POLR3K, ZNF709, ATP5F1C, MINDY4, WDR91, RNF114, WTAP, TCEA2, PTPN18, SRP54, SRXN1, CAMK2B, TAS2R14, DCAF15, SNX29, TBL2, SPMIP6, NLE1, CES5A, HNRNPH3,
TTC38, SH2D5, TEN1, TRAFD1, CSPP1, SUV39H2, SERPINE1, KBTBD2, PDLIM7, SH3BGRL2, WSCD2, ZNF275, SAC3D1, PNKP, NUTF2, MEGF9, ZNF395, TEX19, TTC9C, ACSL6, RGS14, DERL2, C21orf58, AGA, ZFP36L1,
C1QL4, SRI, MRPL21, MVP, MAN1B1, LEPR, FKBP9, GCLC, PPP3R1, ZSCAN32, EBF4, FOXP4, PNRC2, ZFP69B, CA8, ZER1, GARNL3, DENND10, LATS1, NICOL1, ROBO1, SERINC4, MTDH, NECTIN2, HYPK,
RPL6, LRRC25, SLC7A7, GIT1, CCDC22, DHODH, SELENOI, TMEM87A, KPNA1, KATNBL1, E2F6, C3orf18, ZNF668, DNAJB9, KLHL8, SEC24A, SCGN, KDM4A, YES1, WDR31, SNX2, RNF170, ALG1, DENND2B, GART,
EXD1, SART1, HSPA6, HAUS4, CACNB3, CC2D1A, DENND3, PRDX1, RPL27A, CACNA1D, PFKL, PHF21A, ANKRD40, HAGH, ARID1B, RHOC, NUP37, TSC2, UQCRC1, MAST3, TTC39C, GPER1, IL34, ATG16L2, GTF3C1,
KCNJ4, NAGLU, SAXO1, GLIPR2, YIF1A, PIGQ, MBTD1, ST3GAL2, SLC16A10, RPL30, RUNX1, PRKN, LRRC1, FBXL18, STAMBP, CADM2, RPL13A, RSRC2, TMX1, LIFR, ARPC5L, TM7SF2, ARHGAP5, ATP2C2, NSFL1C,
EHD2, NIPAL1, ACADSB, YIPF7, GLRX, CUL1, GPR137, ZCCHC8, USP10, NUCKS1, EIF4A2, FBF1, ARRDC3, PDP2, BRD9, CENPU, IRF2, MRPL38, HEXIM1, NECAB2, PLXDC1, ANKRA2, CTC1, PAPSS1, PKM,
TRMT1, PRDM10, RALY, NUFIP2, HDDC2, ZNFX1, IQCC, TERF1, TMEM177, NOXO1, EPAS1, SERPINF1, CNN2, RPA3, POLDIP3, DUSP9, H1-2, SRSF6, C6orf62, ST6GALNAC6, ALDH3A2, EIF2D, S100A1, ELAVL1, LOXL4,
PPAT, AGRN, ANKLE2, CNNM2, DTWD1, DPY19L3, COPA, SPTAN1, LIMS1, NR6A1, FMC1, SYNM, SNX5, SUPT5H, NAA15, NR2C2, NPHP1, HBP1, MCOLN1, DNAAF8, ITPR1, ZNF321P, ADGRF3, NPRL2, PFAS,
MED31, OCLN, STX18, ATF6, VARS2, SLC35F1, IMPDH2, FAM133B, EIF2B4, CCDC127, TGFB3, LAPTM4A, RANBP2, ACTB, RPL29, SAPCD1, CLDN16, PBX2, CRKL, TMEM181, MPG, GNPAT, FES, CCNJ, APEH,
CFB, ENKUR, PHAX, ERAP1, EIF5B, NET1, UBE2G2, GET1, PDK1, SPG7, FGG, ANGEL1, RITA1, RAP1B, INTS4, GTF2A1, TGOLN2, LMNTD2, UVSSA, FADS1, SPRY4, ITGB3BP, CFAP263, COA4, PBRM1,
TRMT2A, YIPF3, CCNC, CCDC88C, CDK19, SLC25A29, ZNF655, GLMN, PIGX, CTSA, DIABLO, HJV, ARF4, CCP110, PC, LLGL2, TGM5, CCS, THNSL1, ARHGEF6, SERPINA11, DRC4, MAP3K20, MRPL19, RACK1,
PCTP, PSMD7, SLC25A23, SMIM14, AKAP11, BICRAL, CCDC91, LTBP4, ZDHHC18, EHMT2, SLC18B1, ZNF234, SHB, ANXA9, ZBTB38, SH3BP4, BICRA, ZNF7, FBXO30, EPB41L5, ORC1, HNRNPA0, AK6, GRK6, MAP4K4,
TM2D1, INO80, PPDPF, IFT140, ZNF783, RCOR2, ZNF45, TXNDC11, SLC25A38, CGGBP1, GPATCH11, LRRC3C, TNFRSF10D, TM7SF3, MYL6B, ARIH2, TMEM42, ATP2A1, RAPGEF2, LARS2, TOR4A, CLIP2, MKRN3, WDR70, PKP4,
GPR17, RRM2, MARCHF2, MBNL1, FAM89A, ST3GAL5, ZFX, TBX6, DICER1, TAF9, ITCH, PTPN6, NDUFS2, CUL5, COMMD8, USP36, HDAC3, DDX43, SGTA, PDCD11, LRRC8B, EXOSC7, RBBP4, NRF1, PDHB,
BCL7C, PLEKHG1, CYB5R4, PSMB3, MRPS34, SAE1, INPP5J, DNAJC10, TCERG1, TIMM44, MECOM, FRS2, MTIF2, PRKAB1, PPP4R1, EPB41L4B, METTL6, ZFP41, RAD9A, CACYBP, TRAPPC13, ACOT2, IQGAP2, CACTIN, ADCK1,
VPS53, IFI6, PROSER3, ARPC2, DONSON, ALDH7A1, PRH1, ERP44, POLR2I, TMEM254, CEP290, RAB34, PDRG1, ANP32A, FSD1, NDUFAF1, FUBP1, SCFD1, SLC25A42, ZNF700, GCFC2, CD2BP2, SBNO1, CDAN1, MON1B,
KCP, MTHFD2, COL16A1, USF2, OAZ3, ZNF664, ITM2C, TMEM63B, MED26, CSK, ZNF496, TTC23L, RFC5, MUS81, SELENOP, RPL10A, USF1, HECTD1, HADHA, ZNF644, PDE4A, SLC35G1, KCTD7, ZBTB45, SLC44A1,
KXD1, DNA2, C7orf25, SYNRG, SINHCAF, CREM, VPS13C, GLDC, HELQ, MMS22L, TTC23, IP6K2, TRIM67, C15orf61, PEX13, VDAC1, HVCN1, WDR33, NBN, UBE2F, PIGV, NONO, SHLD2, DEPP1, KLHL12,
ZSCAN22, POU2F1, SLC43A2, PCF11, ATF3, JAG2, GLI4, TMCO6, GOLGA7B, UBE3B, PRM2, ZBTB40, RMDN1, BAZ2B, TMC8, RPL9, FZD5, ZBTB35, SOS1, TRAPPC3, DDX31, MARF1, GAMT, HAAO, GNG10,
RSL1D1, TBL1XR1, RFFL, H2AC6, MTARC2, CNOT10, H2AC11, BRD4, SEC31A, GPRC5C, UCP2, YWHAQ, DCAF1, BRSK1, SSTR5, PPP1R15A, SLC38A4, FNDC3A, TBCC, HSP90AB1, ZSCAN25, ROR2, INTS15, UBA5, TSLIG1,
TBC1D14, DDX1, TUBD1, MKKS, STRN, POM121, PSME3IP1, SYN1, TRIB1, MELTF, ELOB, SCAPER, FOXQ1, NFE2L1, TMC6, CFAP43, HLTF, ZFP30, ZCRB1, PGAP1, ICAM4, SH3BP1, PDE6D, FBXO11, NCBP1,
PGBD5, ZNF614, ARPP19, SEMA4C, DIPK2A, POLD1, NUDT7, UQCRQ, PLD1, NOTUM, ZNF276, CHDH, MAP3K4, VPS4A, GGPS1, POLR1D, NDUFB9, SEPTIN2, KIAA0513, NKIRAS2, ERO1A, GRK4, ARL8B, TXNRD1, APBB1IP,
CENPP, FGL1, SEC61B, KDM3B, NAT1, BNIP2, MSL2, PTPRS, TPM1, DESI2, AEBP2, CHID1, MYRFL, RSRP1, ADGRV1, MIX23, JPT1, TTPAL, CIRBP, SLC35A3, TPRKB, CHLSN, CPLX1, GIPC2, RESF1,
TMEM69, CENPA, BANP, STK38, NEURL2, LCMT1, C15orf40, ADCY4, BCKDK, ARMC5, CENPC, GPAT3, DOP1A, TACO1, TASOR, ANXA4, FN3KRP, KCNJ9, DIP2B, MYO1B, PCBD2, CTNNBIP1, MYO15B, ALKBH7, POGK,
PIGO, BRSK2, ZNF721, TXNDC9, LIAS, SDC2, MTERF4, SH3BGR, ERCC5, LASP1, THADA, TMEM267, SYNJ2, RHBG, TASOR2, JUNB, CMTR2, PPHLN1, SUGP2, AP3S1, PDGFB, GCH1, GAS2, LRP10, ZNF746,
LSM10, TMEM39A, RBBP6, MUTYH, TMEM127, ITFG2, SLC2A4RG, IDH3B, SLC45A4, ZNF627, MRPL3, ABT1, MRPL40, PRKCZ, ZNF628, ASAP3, CC2D1B, ELOA, TEPSIN, TIGD6, COPS6, EVA1B, DNM1L, POR, CBLL1,
SIPA1L1, ZCCHC7, GAPDH, NOL4L, ZFP69, CREBL2, EEF1AKMT4-ECE2, PHF3, SERPINA1, KCNK12, PDXP, CHST12, SLC44A2, BCAT1, RPN2, MYL12B, PAQR4, SLC35B3, RAB1A, GALE, RIOX1, POM121C, RNF166, TMPRSS9, STX8,
CNOT7, NSL1, TTC28, ENOSF1, SMCO4, SNX1, GTF2A2, ZBTB4, TM2D2, RPL7L1, NIBAN1, WDR36, PWWP3A, TMEM33, C8orf76, EEF1AKMT3, CFD, RPS26, RPL13, TRNP1, SERPINA10, CYP2U1, LILRB3, BATF, ZFP36L2,
INO80B, ZNF487, CEBPA, ACY3, CTNNAL1, DUSP6, RPLP1, GATAD1, MTOR, CHCT1, MAP2K4, MRE11, ELL2, SMAD2, HOXC6, TNRC18, RFXANK, BLMH, AKAP7, HMGB1, TMEM237, RAP1GDS1, RNF187, TRIM28, LRRCC1,
PLIN2, ERCC6L2, ASXL1, LRP2BP, MAN1A1, HADH, CHCHD7, MVD, C21orf91, POLR3D, ZC3H12D, NAIF1, PPIA, HSPA8, UBFD1, H2AC4, EMC1, PPP1CC, ASMTL, IRF2BP1, CEP19, C4orf46, COX7A2, RMP64, APOA1,
TSLIG2, RAB11FIP3, STRIP1, PCOLCE, RBM39, R3HDM1, PRRC2A, SPATA1, ISG20L2, NXN, GGACT, METAP2, CBLB, DTNBP1, CNN3, SMARCD3, RIPOR1, RTN3, LOXL3, SCRT1, DNAJB11, LIPT2, ZC3H18, VASP, TCP11L2,
GSTZ1, EFCAB5, DHX33, INPP5D, CAMSAP2, CEP250, NAA20, TATDN1, KLHL42, TKFC, TTC4, ATG4D, CFAP36, MAFK, FYN, NACC2, ARL1, NCAPH, POMT2, ZFAND5, AGPAT3, GPBP1L1, SERGEF, JMJD6, CHCHD5,
RUSC2, ZNF174, AKAIN1, GSTCD, TRIM32, SNX8, TSEN54, ZNF781, KLHDC8B, UTP15, NR1H2, TRIM50, TARBP1, LEPROT, CPD, IMPA1, RNF34, RBM28, POLR1C, GTF3C5, GARS1, PIERCE2, FUCA1, CBX2, PPP2R3C,
H2BC12, ACBD4, SS18, IGF2BP3, CRELD2, CRIPAK, PCCB, CHMP4C, TNFAIP3, ZHX1-C8orf76, SLC35F6, TSNAX, SMIM15, AKT2, PON2, XYLT2, MAT2A, HOOK2, RPS12, ANKMY2, FBXO28, MXRA7, TBCK, ARFGEF2, C1orf53,
ZNF250, NLRP12, EXTL1, UTP11, KAT6A, ATG5, PDSS2, DHDDS, SPCS1, OSGEPL1, RPL7A, S100A4, LRRC75B, SCN8A, CDC42EP1, NDE1, EIF4G2, ATP5ME, PDLIM5, PLA2G4B, NDUFB5, TAF12, TMEM14B, TOMM40, EMC9,
CP, FADD, SPAST, RNF4, FIBP, VPS45, SF3A2, LTAP1, ISLR2, GYS1, SLC25A25, PDK2, LYRM4, HAGHL, HLF, KAT14, FER, CPSF4L, IKZF5, SRRM3, OTULIN, SLC12A6, IER3, TXNRD2, COLEC11,
ARRDC1, GORASP1, SLC11A2, PIGG, PAIP1, SRSF3, TOMM22, RPTOR, SMG7, AAR2, ATL2, ABCF1, TMEM18, CDC45, BMS1, NRDE2, ITIH1, ONECUT1, DNAJC11, H2BC17, RPL5, IFT46, BIRC6, SDF4, INAVA,
MRPL34, EXOSC3, TTC6, TK1, SYMPK, WDR18, ECI2, TSFM, TUBB4B, SRC, PCDHB2, COPB2, TLCD3A, FNDC4, MAGOH, RTKN, SFXN4, BCAR3, WDR90, ZNF569, SCP2, POLN, TFCP2, NCSTN, ASPHD1,
NFATC3, ZNF367, CTDSP2, AHI1, MDH1, ANKRD46, APRT, OSBPL11, CNOT1, CDKN2C, ITPRID2, SPIRE1, RMND1, SLC1A5, ECI1, TCEANC, NFAT5, PLK1, COX7A2L, ZZZ3, PIGB, TRIM23, UQCC1, ANTKMT, TMPRSS3,
NARF, KLF11, CCDC97, CSNK1A1, ZXDC, MAST1, ZFTRAF1, CXADR, FCHSD2, TIMP3, CPEB2, TSR3, USPL1, PGAM1, USP47, CARD19, EML6, STEAP1, CDC20, ZC3H7A, PTRHD1, GNG5, KMT2E, CHD8, RBSN,
ADAT2, DFFA, SLC9A5, NARS1, PLD2, MTRF1L, RPL35, ZNF789, RNH1, ZNF274, PCLAF, CLNS1A, PTGDS, EIF3A, TMEM268, MED28, APEX1, SLC3A2, TTLL12, LARP6, KAZALD1, PARD6B, STAU2, SETD2, ELP6,
ATP5IF1, AIDA, KIAA1191, HHATL, ZNF768, EIF2S1, LCN2, RAB20, TSPAN18, DHPS, B3GALT6, EEF2, RING1, ARFGEF1, DENND6A, FANCA, PPP2CA, CBX4, NMT1, CBARP, H1-4, TMEM41A, PI4K2A, SNRNP35, CPB2,
HAL, DOLPP1, CAB39L, RNF216, ATP6V1H, SYT5, LRRC41, DUSP3, CERS6, DYNC2I1, CCZ1B, WDR4, MSH5, ESD, COPS7A, PRSS27, FADS6, MAN2C1, HESX1, ATL3, YPEL5, MOGAT1, EMC6, STARD13, CSTF3,
ILF2, PRAG1, CWC22, RPL10, EEFSEC, MAIP1, TRADD, ZFP91-CNTF, IGLV1-51, VPS9D1, FTH1, MCL1, ANKRD11, CARHSP1, FAM120AOS, DCAF17, KANSL1, RAB4A, RB1CC1, DUSP12, OGFOD3, RIOK2, RRM2B, CCDC194, PEX6,
WDR6, ACVR1, NFIA, DRC9, ACSS2, ZNF33A, PNRC1, EFEMP2, UCKL1, RAVER1, SLC25A17, PCYT1A, TMX2, NUDT21, MICAL1, SEC14L1, DHX38, PSMG2, POLR2A, DDX6, DENND4A, NDUFA3, UBE2D1, SPRYD4, ZRANB3,
SLC8A2, STX1A, CNTRL, IER3IP1, SETD6, ACTL6B, UBE2H, FKBP2, CHD1, TPD52L2, CCDC183, ARHGEF37, TGFB1I1, POFUT2, TIPARP, HNF1A, APOH, PAK4, CAPN15, RABAC1, YWHAE, ZNF778, NCOA5, RPS14, PPP4R2,
CFAP52, STXBP3, CYP20A1, ACOT7, VASN, CAPS2, RRP1B, RUSC1, FERMT1, ELMO1, ASPH, ILKAP, EP400, SAR1A, ARID1A, TMEM120A, RSF1, SMARCD2, ITGAV, ATP5PD, SHISA4, SPTBN4, FBXO44, TMEM60, TNFRSF12A,
PPM1G, SYNCRIP, CDK5RAP1, TMEM138, SNAI1, DECR2, NBL1, PPP6R1, MFSD12, SLC25A12, KPNB1, CITED4, IFT38, MDM2, ANKMY1, CYB5R1, PTDSS1, CPSF4, GPANK1, FGGY, BCAS4, ZFYVE26, PER3, HRH3, GLUL,
ARF1, CRISPLD2, NEU1, HEXIM2, SAYSD1, TDG, USP14, APPL1, GAR1, PCBP2, GOLGA3, ZDHHC12, TDRD7, CAMK2G, SSR1, ACSL3, KCNB1, TIMM13, TRAPPC6B, GOLT1A, ABR, KRT15, ZMYND11, TMEM216, TOP1,
POLG, ASGR2, TSLIG3B, SORL1, TSN, GANC, CD24, RBM23, TRIB3, LMO4, ARL16, DGCR8, VILL, ARHGAP27, UBAP2L, TCTN3, UBXN10, LCLAT1, SORT1, THOC6, POLR2M, RAB37, PRPSAP2, ERBB3, ACBD6,
PTPN11, SLC29A3, FUS, CNTD1, KNTC1, PLEKHF2, FAABTP, SUN2, PHLDA1, CENPT, TIGD2, PRPF40A, MYH9, ATG4B, AFG3L2, MARK4, UPP2, PIK3R1, CCDC6, HMGN4, SPPL2A, HSPA1B, HADHB, MGAT1, ZBED8L,
ALDH3B1, TOB1, FAR1, TNRC6B, KRI1, SNX13, ZNF593, PRC1, SEZ6, CCNT1, MROH8, S100P, STXBP2, THAP1, TGS1, VPS37D, SLC2A1, KDM8, KLLN, FXN, CFDP1, MPPE1, SLX9, TAF4, ENTPD2,
CPSF1, MGAT4B, MED22, SFT2D1, INSR, MAP4K1, MEF2B, PFDN1, DYM, ORMDL3, ATAD3A, PLEKHG2, YJU2B, EHHADH, DDB2, RNF7, ZNF653, DPP9, BCL2L12, ZDHHC16, MTHFS, JMY, RNF43, GNL3, OGDHL,
ACSS3, HACD3, BAP18, BAP1, RNF2, FAM227B, EEF1D, MRPS35, KCTD10, EPM2A, UNK, RNF130, ITGAL, TADA1, DNAAF5, GOPC, ABCB6, AAK1, CXXC1, DHX34, HAVCR1, PHYH, PPP1R16A, TRIM24, MAP3K1,
UBE2V2, NHLRC4, NADK2, SRSF2, TSKU, PAAT, ZBBX, SH2D6, RBMS1, ID1, CCDC71, CDC25B, MRPL9, STEAP1B, TRIM26, SEZ6L2, C2orf78, NOP56, TPST1, METTL8, TYW5, SMAD3, PAFAH2, SFXN2, GNA13,
MECR, MLLT6, BORA, ZYG11A, HMG20B, BORCS5, COQ10A, BAG4, ACP2, BCL2L1, ZNF549, MT2A, DBNDD1, SRP19, PRODH2, NOXA1, DNALI1, PUM1, NPM2, SGMS1, ACTR2, SNX14, ARL6IP6, MRPS10, UNC13D,
SEC16A, TPGS1, IGHMBP2, SPAG1, DALRD3, CTTN, S100A14, SPHK1, IST1, UBXN7, LAMB1, INTS5, SUB1, TDRKH, ABRAXAS2, FAM193A, CYCS, APIP, H3C1, MAF1, TXNDC15, FAM220A, SLC25A15, RFX1, OSBPL9,
REX1BD, ETFDH, DMAC2L, SPIRE2, PRPSAP1, KCTD21, PSMA2, RBBP8, SPHK2, NAXE, SMIM1, MAPK8, TSSC4, PCGF6, TMEM135, MPC1, BORCS7-ASMT, NUP214, ZNF253, PPP1R12C, EIF2B3, KHDC4, FOXJ1, NOP2, NOP14,
PEDS1, KIF16B, CDC42BPA, CREB3L4, VGF, PTPRA, ALDOA, TICAM1, N4BP2L2, TSNAX-DISC1, FOSL2, HERPUD1, GRM4, KIF21A, TPT1, ING4, FGFR4, BROX, NAA50, EME2, SELPLG, TMEM68, TSPAN15, EDEM3, AKAP10,
STN1, TGFBRAP1, ZNF182, SEPTIN7, RAB13, GEN1, FBXO2, DPH7, TTC7A, MED18, PTK2B, DCPH1, GMPS, PPIL3, SETD5, KIF15, ELF3, WDFY1, FCHO1, MTTP, PAPOLA, DBNDD2, ERCC1, SLC30A5, CCDC159,
NEMP2, HNRNPUL2, C9orf85, SPATA2, CAD, PSD, TMEM9B, ENPP3, POFUT3, MBD3, XBP1, MYLIP, CLYBL, CCDC116, PRR4, SPAG4, SLF2, ANAPC10, BCAP29, UPK2, ENY2, INO80D, ENDOV, APC2, FUCA2,
VPS16, CMTM3, DHX9, C2orf42, TAB1, ZFY, FAM234A, HTR5A, TUBB4A, SPMIP4, STC2, RPS18, NHSL1, NASP, COTL1, ILF3, ZCCHC2, PTPN4, ATF7-NPFF, ARHGEF12, SLCO4A1, MICAL3, CAPRIN1, PHF7, SPIN1
